# PMC4368090 F3

Organism: Homo sapiens
Source: Enrichr library PFOCR Pathways 2023
Set type: genes read from a pathway figure of a published paper
Resource: https://pfocr.wikipathways.org/

Genes (18):
BAD, LYN, EGFR, C2, LAT, CD14, TIRAP, CS, CD4, SYK, MEF2C, TRA, TNF, TRAF6, IL4, TH, BCR, GAL

Study: PMC4368090
